Organism: Sus scrofa
Source: Gene Ontology annotations
Aspect: molecular function
Evidence codes: IEA electronic annotation

Genes annotated directly (3):
- GCLC (glutamate-cysteine ligase catalytic subunit): enables, IEA
- GRIN1: enables, IEA
- SLC1A3 (solute carrier family 1 member 3): enables, IEA

GO term: glutamate binding
Binding to glutamate, the anion of 2-aminopentanedioic acid.
Identifier: GO:0016595
Synonyms: glutamic acid binding
Parent terms: is a amino acid binding; is a carboxylic acid binding
